Organism: Homo sapiens
Source: Harmonizome dataset GeneRIF Biological Term Annotations
Set type: biological term
Association: gene-biological term associations from literature-supported statements describing functions of genes
Measurement: association by literature curation

Genes (125):
- ABCA1 (ATP binding cassette subfamily A member 1)
- AFP (alpha fetoprotein)
- BCL3 (BCL3 transcription coactivator)
- BNIPL (BCL2 interacting protein like)
- C1QBP (complement C1q binding protein)
- C3 (complement C3)
- CCL3 (C-C motif chemokine ligand 3)
- CCL4 (C-C motif chemokine ligand 4)
- CCL5 (C-C motif chemokine ligand 5)
- CCL7 (C-C motif chemokine ligand 7)
- CCR5 (C-C motif chemokine receptor 5)
- CCR6 (C-C motif chemokine receptor 6)
- CD163 (CD163 molecule)
- CD28 (CD28 molecule)
- CD4 (CD4 molecule)
- CD40 (CD40 molecule)
- CD40LG (CD40 ligand)
- CD86 (CD86 molecule)
- CD8A (CD8 subunit alpha)
- CRP (C-reactive protein)
- CXCL10 (C-X-C motif chemokine ligand 10)
- CXCL8 (C-X-C motif chemokine ligand 8)
- CXCR3 (C-X-C motif chemokine receptor 3)
- CYBB (cytochrome b-245 beta chain)
- EBI3 (Epstein-Barr virus induced 3)
- ELN (elastin)
- ERBB2 (erb-b2 receptor tyrosine kinase 2)
- FAS (Fas cell surface death receptor)
- FASLG (Fas ligand)
- FCGR3A (Fc gamma receptor IIIa)
- FLT3LG (fms related receptor tyrosine kinase 3 ligand)
- FOXP3 (forkhead box P3)
- FURIN (furin, paired basic amino acid cleaving enzyme)
- GATA3 (GATA binding protein 3)
- GIMAP1 (GTPase, IMAP family member 1)
- GIMAP4 (GTPase, IMAP family member 4)
- GPBAR1 (G protein-coupled bile acid receptor 1)
- HAVCR2 (hepatitis A virus cellular receptor 2)
- HERPUD1 (homocysteine inducible ER protein with ubiquitin like domain 1)
- HLA-G (major histocompatibility complex, class I, G)
- HMGB1 (high mobility group box 1)
- HRH4 (histamine receptor H4)
- ICAM1 (intercellular adhesion molecule 1)
- IFN1@ (interferon, type 1, cluster)
- IFNA1 (interferon alpha 1)
- IFNG (interferon gamma)
- IFNGR1 (interferon gamma receptor 1)
- IFNK (interferon kappa)
- IFNL1 (interferon lambda 1)
- IL10 (interleukin 10)
- IL12A (interleukin 12A)
- IL12B (interleukin 12B)
- IL12RB1 (interleukin 12 receptor subunit beta 1)
- IL12RB2 (interleukin 12 receptor subunit beta 2)
- IL15 (interleukin 15)
- IL16 (interleukin 16)
- IL17A (interleukin 17A)
- IL18 (interleukin 18)
- IL18BP (interleukin 18 binding protein)
- IL18R1 (interleukin 18 receptor 1)
- IL1A (interleukin 1 alpha)
- IL1B (interleukin 1 beta)
- IL2 (interleukin 2)
- IL21 (interleukin 21)
- IL23A (interleukin 23 subunit alpha)
- IL27 (interleukin 27)
- IL2RA (interleukin 2 receptor subunit alpha)
- IL3 (interleukin 3)
- IL31 (interleukin 31)
- IL32 (interleukin 32)
- IL33 (interleukin 33)
- IL4 (interleukin 4)
- IL5 (interleukin 5)
- IL6 (interleukin 6)
- IRF1 (interferon regulatory factor 1)
- IRF8 (interferon regulatory factor 8)
- JUN (Jun proto-oncogene, AP-1 transcription factor subunit)
- KAT2B (lysine acetyltransferase 2B)
- KLF1 (KLF transcription factor 1)
- KLRK1 (killer cell lectin like receptor K1)
- LGALS1 (galectin 1)
- MAFB (MAF bZIP transcription factor B)
- MAPK1 (mitogen-activated protein kinase 1)
- MAPK14 (mitogen-activated protein kinase 14)
- MAPK3 (mitogen-activated protein kinase 3)
- MAPK8 (mitogen-activated protein kinase 8)
- MAPK9 (mitogen-activated protein kinase 9)
- MPO (myeloperoxidase)
- MYD88 (MYD88 innate immune signal transduction adaptor)
- NACA2 (nascent polypeptide associated complex subunit alpha 2)
- NCAM1 (neural cell adhesion molecule 1)
- NODAL (nodal growth differentiation factor)
- NR3C1 (nuclear receptor subfamily 3 group C member 1)
- PDCD1 (programmed cell death 1)
- PRKCE (protein kinase C epsilon)
- SAA@
- SIRT1 (sirtuin 1)
- SOCS1 (suppressor of cytokine signaling 1)
- SPP1 (secreted phosphoprotein 1)
- STAT1 (signal transducer and activator of transcription 1)
- STAT3 (signal transducer and activator of transcription 3)
- STAT4 (signal transducer and activator of transcription 4)
- STAT5A (signal transducer and activator of transcription 5A)
- TAP1 (transporter 1, ATP binding cassette subfamily B member)
- TAP2 (transporter 2, ATP binding cassette subfamily B member)
- TBX21 (T-box transcription factor 21)
- TGFB1 (transforming growth factor beta 1)
- TLR1 (toll like receptor 1)
- TLR2 (toll like receptor 2)
- TLR4 (toll like receptor 4)
- TLR6 (toll like receptor 6)
- TLR8 (toll like receptor 8)
- TLR9 (toll like receptor 9)
- TNF (tumor necrosis factor)
- TNFRSF1B (TNF receptor superfamily member 1B)
- TNFRSF9 (TNF receptor superfamily member 9)
- TNFSF10 (TNF superfamily member 10)
- TNFSF4 (TNF superfamily member 4)
- TNFSF9 (TNF superfamily member 9)
- TRA (T cell receptor alpha locus)
- TRIP6 (thyroid hormone receptor interactor 6)
- TSLP (thymic stromal lymphopoietin)
- TXN (thioredoxin)
- TYK2 (tyrosine kinase 2)
- ZBTB16 (zinc finger and BTB domain containing 16)

Set: il12
Interacting selectively and non-covalently with the interleukin-12 receptor. (Gene Ontology, GO_0005143)
